# growth hormone receptor signaling pathway

Organism: Canis lupus familiaris
Source: Gene Ontology annotations
Aspect: biological process
Evidence codes: IBA biological aspect of ancestor; IEA electronic annotation

The series of molecular signals generated as a consequence of growth hormone receptor binding to its physiological ligand.

Genes annotated directly (7):
- A1BG (alpha-1-B glycoprotein): involved in, IBA
- CSF2RA (colony stimulating factor 2 receptor subunit alpha): involved in, IBA
- GH1 (growth hormone 1): involved in, IBA; IEA
- GHR (growth hormone receptor): involved in, IEA; IBA
- JAK2 (Janus kinase 2): involved in, IEA
- LOC100686341 (granulocyte-macrophage colony-stimulating factor receptor subunit alpha-like): involved in, IBA
- STAT3 (signal transducer and activator of transcription 3): involved in, IEA

Further genes annotated to more specific terms (5):
JAK1 STAT5A TYK2 STAT6 JAK3

Identifier: GO:0060396
Synonyms: growth hormone receptor signalling pathway
Parent terms: is a cell surface receptor protein tyrosine kinase signaling pathway; part of cellular response to growth hormone stimulus
Child terms with annotated genes: growth hormone receptor signaling pathway via JAK-STAT (7)
